# regulation of Golgi inheritance

Organism: Rattus norvegicus
Source: Gene Ontology annotations
Aspect: biological process
Evidence codes: IEA electronic annotation; TAS traceable author statement

Any process that modulates the rate, frequency or extent of Golgi inheritance. Golgi inheritance is the partitioning of Golgi apparatus between daughter cells at cell division.

Genes annotated directly (5):
- Mapk3 (mitogen activated protein kinase 3): involved in, TAS PMID:19565474; IEA
- Map2k2 (mitogen activated protein kinase kinase 2): involved in, TAS PMID:19565474; IEA
- Mapk1 (mitogen activated protein kinase 1): involved in, TAS PMID:19565474; IEA
- ENSRNOG00000067941: involved in, IEA
- Map2k1 (mitogen activated protein kinase kinase 1): involved in, TAS PMID:19565474; IEA

Identifier: GO:0090170
Parent terms: is a regulation of Golgi organization
Regulates: regulates Golgi inheritance
